Gene list: 15280706-Table2
Species: Homo sapiens
Database: Harmonizome dataset GeneSigDB Published Gene Signatures
Study: PMID:15280706
Link: http://genesigdb.org/genesigdb/signaturedetail.jsp?signatureId=15280706-Table2
Set type: PubMedID
Association: gene-PubMedID associations by PubMedID of publication reporting gene signature
Measurement: association by data aggregation

Genes (37):
- ANXA1 (annexin A1)
- B2M (beta-2-microglobulin)
- COL1A1 (collagen type I alpha 1 chain)
- COL1A2 (collagen type I alpha 2 chain)
- CSTA (cystatin A)
- CSTB (cystatin B)
- ECM1 (extracellular matrix protein 1)
- EMP1 (epithelial membrane protein 1)
- FABP5 (fatty acid binding protein 5)
- FN1 (fibronectin 1)
- FTL (ferritin light chain)
- HBB (hemoglobin subunit beta)
- HLA-A (major histocompatibility complex, class I, A)
- HLA-B (major histocompatibility complex, class I, B)
- IFI27 (interferon alpha inducible protein 27)
- IFITM2 (interferon induced transmembrane protein 2)
- IL1RN (interleukin 1 receptor antagonist)
- KRT13 (keratin 13)
- KRT14 (keratin 14)
- KRT16 (keratin 16)
- KRT17 (keratin 17)
- KRT4 (keratin 4)
- KRT6A (keratin 6A)
- KRT6B (keratin 6B)
- KRT6C (keratin 6C)
- MAL (mal, T cell differentiation protein (MAL blood group))
- MT2A (metallothionein 2A)
- PI3 (peptidase inhibitor 3)
- RPL32 (ribosomal protein L32)
- RPLP0 (ribosomal protein lateral stalk subunit P0)
- RPLP1 (ribosomal protein lateral stalk subunit P1)
- S100A7 (S100 calcium binding protein A7)
- S100A9 (S100 calcium binding protein A9)
- SPARC (secreted protein acidic and cysteine rich)
- SPRR1A (small proline rich protein 1A)
- TGM3 (transglutaminase 3)
- TXN (thioredoxin)
